Organism: Homo sapiens
Source: Rat Genome Database disease ontology annotations
Evidence codes: EXP inferred from experiment; IAGP association of genotype and phenotype; IEP expression pattern

Genes annotated directly (15):
- KIT (KIT proto-oncogene, receptor tyrosine kinase): IEP PMID:17367465
- FANCM (FA complementation group M): IAGP from ClinVar PMID:17289582
- CSF3 (colony stimulating factor 3): EXP from CTD PMID:9774950
- AMHR2 (anti-Mullerian hormone receptor type 2): IEP PMID:17988723
- TP53 (tumor protein p53): IAGP from ClinVar PMID:12826609
- DMD (dystrophin): EXP from CTD PMID:24793134
- XRN2 (5'-3' exoribonuclease 2): IEP PMID:24485798
- CDKN2A (cyclin dependent kinase inhibitor 2A): IEP PMID:18156978
- FLT1 (fms related receptor tyrosine kinase 1): severity, IEP PMID:15823121
- MED12 (mediator complex subunit 12): IAGP PMID:26891131
- USP18 (ubiquitin specific peptidase 18): EXP from CTD PMID:26555296
- CHEK2 (checkpoint kinase 2): IAGP from ClinVar PMID:10617473
- PTGS2 (prostaglandin-endoperoxide synthase 2): EXP from CTD PMID:18645019
- TERT (telomerase reverse transcriptase): IEP PMID:10652422
- HMGA1 (high mobility group AT-hook 1): EXP from CTD PMID:18645019

Further genes annotated to more specific terms (3):
- SDHB (succinate dehydrogenase complex iron sulfur subunit B)
- SDHA (succinate dehydrogenase complex flavoprotein subunit A)
- SDHC (succinate dehydrogenase complex subunit C)

Disease: leiomyosarcoma
A smooth muscle cancer that can arise almost anywhere in the body, but is most common in the uterus, abdomen, or pelvis.
Identifier: DOID:1967
Synonyms: leiomyosarcomas
Parent terms: is a sarcoma; is a smooth muscle cancer
Child terms with annotated genes: Carney Triad (3)
